Myoblasts
Mus musculus, miEAA, miRWalk Organs mature

microRNAs (10):
mmu-miR-26a-5p, mmu-miR-1a-3p, mmu-miR-181a-5p, mmu-miR-137-3p, mmu-miR-206-3p, mmu-miR-133a-3p, mmu-miR-137-5p, mmu-miR-125b-5p, mmu-miR-486a-5p, mmu-miR-133b-3p
